# Cul4b

Organism: Mus musculus
Source: miEAA, miRTarBase mature

microRNAs (2):
mmu-miR-124-3p, mmu-miR-541-5p
